# negative regulation of cell proliferation (GO:0008285)

Organism: Caenorhabditis elegans
Source: WormEnrichr library GO Biological Process GeneRIF
Set type: genes linked to the term through PubMed papers that mention both

Genes (9):
mpk-1, cep-1, gck-1, sys-1, daf-16, bro-1, vrk-1, dsh-2, mig-5
